Organism: Mus musculus
Source: miEAA, miRBase Cluster precursor

microRNAs (3):
mmu-mir-201, mmu-mir-509, mmu-mir-547

microRNA set: chrX 67988096 68010179
